# MP_ABSENT_TONGUE

Organism: Mus musculus
Source: MSigDB 2026.2.Mm, Mammalian Phenotype Ontology

absence of the mobile mass of muscular tissue and surrounding epithelial tissue occupying the cavity of the mouth and forming part of the floor

Members (7):
Cyp51, Ece1, Otx2, Ift27, Gas2l2, Crkl, Psph

Exact source: MP:0009905
